Organism: Homo sapiens
Source: Probes & Drugs

Targets (5):
- CHRNA3 (cholinergic receptor nicotinic alpha 3 subunit): biochemical pActivity 9.47
- CHRNA4 (cholinergic receptor nicotinic alpha 4 subunit): biochemical pActivity 8.4
- CHRNB2 (cholinergic receptor nicotinic beta 2 subunit): biochemical pActivity 9.47
- CHRNB4 (cholinergic receptor nicotinic beta 4 subunit): biochemical pActivity 8.4
- CHRNA2 (cholinergic receptor nicotinic alpha 2 subunit): biochemical pActivity 10.19

Compound: PD092549
